Organism: Mus musculus
Source: Alliance of Genome Resources curated wild-type expression (part 3 of 6)
Aspect: anatomical structure
Further genes annotated only to more specific terms: 3209

Genes expressed here, continued:
- Rybp: (TS16, immunohistochemistry) PMID:16055728
- Nkx2-2: (TS20, RNA in situ) PMID:9347917; (TS20, RNA in situ) PMID:1346742; 14 more
- Clybl: (TS22, RNA in situ) PMID:14681479
- Gata2: (TS17, RNA in situ) PMID:15618518; (TS22, RNA in situ) PMID:14681479
- Sncb: (TS19, RNA in situ) PMID:16602821
- Ogt (O-linked N-acetylglucosamine (GlcNAc) transferase (UDP-N-acetylglucosamine:polypeptide-N-acetylglucosaminyl transferase)): (TS22, RNA in situ) PMID:14681479
- Minpp1: (TS22, RNA in situ) PMID:14681479
- Dnajb9: (TS22, RNA in situ) PMID:14681479
- Plag1: (TS15, RNA in situ) PMID:16193498; (TS17, RNA in situ) PMID:16193498
- Mycl (Mycl proto-oncogene, bHLH transcription factor): (TS17, RNA in situ) PMID:15618518; (TS17, RNA in situ) PMID:20059953; 3 more
- Sla: (TS22, RNA in situ) PMID:14681479
- Eif4ebp1: (TS19, RNA in situ) PMID:16602821
- Wif1: (TS20, RNA in situ) PMID:18586116; (TS22, RNA in situ) PMID:14681479; 2 more
- Pcdh11x: (TS27, RNA in situ) PMID:15905963
- Foxo3: (TS19, RNA in situ) PMID:16602821
- Erh (ERH mRNA splicing and mitosis factor): (TS22, RNA in situ) PMID:14681479
- Eno1: (TS22, RNA in situ) PMID:14681479; (TS19, RNA in situ) PMID:16602821
- Adcy2: (TS19, RNA in situ) PMID:16602821; (TS22, RNA in situ) PMID:14681479; 1 more
- Phyh: (TS22, RNA in situ) PMID:14681479
- Ssh1 (slingshot protein phosphatase 1): (TS22, RNA in situ) PMID:14531860
- Dld: (TS22, RNA in situ) PMID:14681479
- Hoxc5: (TS19, RNA in situ) PMID:16602821
- Ly6h: (TS19, RNA in situ) PMID:16602821
- Cbfa2t2: (TS19, RNA in situ) PMID:19618476; (TS21, RNA in situ) PMID:19618476; 2 more
- Snx30: (TS22, RNA in situ) PMID:14681479
- Akr1a1: (TS22, RNA in situ) PMID:14681479
- Pcdh12: (TS19, RNA in situ) PMID:16602821
- Atp5pf: (TS22, RNA in situ) PMID:14681479
- Mobp: (TS19, RNA in situ) PMID:16602821
- Atp5mc3 (ATP synthase membrane subunit c locus 3): (TS22, RNA in situ) PMID:14681479
- Hand1 (heart and neural crest derivatives expressed 1): (TS22, RNA in situ) PMID:14681479
- Gm5795: (TS23, RNA in situ) PMID:21267068
- Ccl17: (TS19, RNA in situ) PMID:16602821
- Wfdc2: (TS19, RNA in situ) PMID:16602821
- Chaf1b: (TS22, RNA in situ) PMID:14681479
- Dtd1: (TS22, RNA in situ) PMID:14681479
- Bmi1: (TS22, RNA in situ) PMID:14681479; (TS19, RNA in situ) PMID:16602821
- Herc3: (TS19, RNA in situ) PMID:16602821
- Cpeb4: (TS26, knock-in reporter) PMID:27381259
- Elmo2: (TS19, RNA in situ) PMID:16602821
- Ppp2r2d: (TS19, RNA in situ) PMID:16602821
- Ptn: (TS19, RNA in situ) PMID:16602821; (TS22, immunohistochemistry) PMID:7867507; 1 more
- Tpp1: (TS19, RNA in situ) PMID:16602821
- Kiz: (TS19, RNA in situ) PMID:16602821
- Ctnnd2 (catenin delta 2): (TS20, RNA in situ) PMID:10753311; (TS17, RNA in situ) PMID:10753311
- Gstm7: (TS22, RNA in situ) PMID:14681479; (TS19, RNA in situ) PMID:16602821
- Rhbdl3: (TS16, RNA in situ) PMID:11900977; (TS15, RNA in situ) PMID:11900977
- Xlr3b: (TS27, RT-PCR) PMID:15908953; (TS28, RT-PCR) PMID:15908953; 1 more
- Adcyap1: (TS19, RNA in situ) PMID:9729410; (TS19, RNA in situ) PMID:16602821
- Ddx3x: (TS22, RNA in situ) PMID:14681479
- Spr: (TS22, RNA in situ) PMID:14681479
- 1810015C11Rik: (TS19, RNA in situ) PMID:16602821
- Lef1: (TS24, RNA in situ) PMID:20436479; (TS18, RNA in situ) PMID:15618518; 9 more
- Igfbp2: (TS19, RNA in situ) PMID:16602821
- Sptlc2: (TS22, RNA in situ) PMID:14681479
- Plcl1: (TS22, RNA in situ) PMID:14681479
- Fgf1: (TS19, RNA in situ) PMID:16602821
- Tead2: (TS21, RNA in situ) PMID:39557142
- Cntn1 (contactin 1): (TS22, RNA in situ) PMID:14681479
- Lrfn4: (TS25, RNA in situ) PMID:16828986; (TS28, RNA in situ) PMID:16828986; 1 more
- Foxn4: (TS19, RNA in situ) PMID:16602821
- Nr3c1: (TS22, immunohistochemistry) PMID:19562035; (TS19, RNA in situ) PMID:16602821
- Hs3st2: (TS22, RNA in situ) PMID:14681479
- Cdh1: (TS20, immunohistochemistry) PMID:1295725; (TS15, immunohistochemistry) PMID:1295725; 1 more
- Bmpr1a (bone morphogenetic protein receptor, type 1A): (TS19, RNA in situ) PMID:16602821; (TS22, RNA in situ) PMID:14681479
- Acvr1b: (TS19, RNA in situ) PMID:16602821; (TS20, RNA in situ) PMID:7577669
- Doc2g (double C2, gamma): (TS19, RNA in situ) PMID:16602821
- Hmgn1: (TS22, RNA in situ) PMID:14681479
- Arxes1: (TS23, RNA in situ) PMID:21267068
- Zdhhc2: (TS28, RNA in situ) PMID:21862448; (TS23, RNA in situ) PMID:21267068
- Kirrel3: (TS24, RNA in situ) PMID:22205279; (TS19, RNA in situ) PMID:15908127; 1 more
- Hat1: (TS23, RNA in situ) PMID:21267068
- Luc7l3: (TS19, RNA in situ) PMID:16602821
- Slc22a17 (solute carrier family 22 (organic cation transporter), member 17): (TS19, RNA in situ) PMID:16602821; (TS22, RNA in situ) PMID:14681479
- Dusp16: (TS22, RNA in situ) PMID:14681479
- Pde10a: (TS22, RNA in situ) PMID:14681479
- Fstl5: (TS19, RNA in situ) PMID:16602821
- Mir490: (TS23, RNA in situ) PMID:21267068
- Brwd1: (TS22, RNA in situ) PMID:14681479
- Tal2: (TS22, RNA in situ) PMID:9931488; (TS15, RNA in situ) PMID:20059953; 1 more
- Adam11: (TS28, RNA in situ) PMID:12088751; (TS20, RNA in situ) PMID:12088751; 1 more
- Fars2: (TS22, RNA in situ) PMID:14681479
- Btbd8: (TS19, RNA in situ) PMID:16602821
- Bckdhb (branched chain ketoacid dehydrogenase E1, beta polypeptide): (TS22, RNA in situ) PMID:14681479
- Gdi2 (GDP dissociation inhibitor 2): (TS22, RNA in situ) PMID:14681479
- Spdef: (TS22, RNA in situ) PMID:14681479
- Ophn1: (TS19, RNA in situ) PMID:16602821
- Zfp568: (TS19, RNA in situ) PMID:16602821
- Slit2: (TS23, RNA in situ) PMID:10864955; (TS22, RNA in situ) PMID:10864955; 7 more
- Hsd17b10: (TS22, RNA in situ) PMID:14681479
- Sucla2: (TS22, RNA in situ) PMID:14681479
- Efnb3: (TS22, RNA in situ) PMID:12971893; (TS22, RNA in situ) PMID:14681479
- Lhx8: (TS22, RNA in situ) PMID:14681479; (TS19, RNA in situ) PMID:20436479; 1 more
- Atp9a: (TS19, RNA in situ) PMID:16602821
- Ccdc85c: (TS26, immunohistochemistry) PMID:22056358
- Mapk1: (TS22, RNA in situ) PMID:14681479
- Exoc6: (TS23, RNA in situ) PMID:21267068
- Prodh: (TS19, RNA in situ) PMID:16602821
- Por: (TS22, RNA in situ) PMID:14681479
- Mmp15: (TS22, RNA in situ) PMID:14681479
- B4galnt1: (TS23, RNA in situ) PMID:21267068; (TS22, RNA in situ) PMID:14681479
- Tfap2e: (TS25, RNA in situ) PMID:14572467; (TS20, RNA in situ) PMID:14572467
- Epha5: (TS19, RNA in situ) PMID:9221918; (TS17, RNA in situ) PMID:9221918; 2 more
- Polr3k: (TS22, RNA in situ) PMID:14681479
- Zmynd15: (TS19, RNA in situ) PMID:16602821
- Flot1: (TS22, RNA in situ) PMID:14681479
- Smc2: (TS22, RNA in situ) PMID:14681479
- Pdzk1ip1: (TS19, RNA in situ) PMID:16602821
- Bmp2: (TS19, RNA in situ) PMID:9187146
- Syne1: (TS22, RNA in situ) PMID:14681479
- Hk1: (TS22, RNA in situ) PMID:14681479
- Csnk2a1: (TS19, RNA in situ) PMID:16602821; (TS22, RNA in situ) PMID:14681479
- Rps6ka1: (TS19, RNA in situ) PMID:16602821
- Etv5: (TS17, RNA in situ) PMID:15618518; (TS16, RNA in situ) PMID:15618518
- Wnt8b: (TS22, RNA in situ) PMID:14681479; (TS19, RNA in situ) PMID:18364260; 3 more
- Gsta4 (glutathione S-transferase, alpha 4): (TS22, RNA in situ) PMID:14681479
- Aldh2 (aldehyde dehydrogenase 2, mitochondrial): (TS22, RNA in situ) PMID:14681479
- Psmc3: (TS22, RNA in situ) PMID:14681479
- Nt5c3: (TS22, RNA in situ) PMID:14681479
- Chrna7: (TS19, RNA in situ) PMID:16602821
- Bkgd: (TS23, RNA in situ) PMID:21267068
- Boc: (TS19, RNA in situ) PMID:11891987; (TS19, RNA in situ) PMID:16602821; 5 more
- Dpf2: (TS19, RNA in situ) PMID:16602821; (TS22, RNA in situ) PMID:14681479
- Skil: (TS19, RNA in situ) PMID:16602821
- Rrp8: (TS19, RNA in situ) PMID:16602821
- Prnp: (TS22, RNA in situ) PMID:20394048; (TS19, RNA in situ) PMID:16602821
- Nkd1: (TS19, RNA in situ) PMID:16602821
- Ppfibp1: (TS19, RNA in situ) PMID:16602821
- Pdxk: (TS22, RNA in situ) PMID:14681479
- Zbtb16: (TS22, RNA in situ) PMID:14681479; (TS17, RNA in situ) PMID:7623123; 1 more
- Amhr2: (TS28, immunohistochemistry) PMID:26753790
- Snca: (TS20, RNA in situ) PMID:11312297
- Slc27a3: (TS22, RNA in situ) PMID:14681479
- Camk1: (TS19, RNA in situ) PMID:16602821
- Tmem131l: (TS22, RNA in situ) PMID:14681479
- Cfdp1: (TS19, RNA in situ) PMID:16602821
- Rhoj: (TS19, RNA in situ) PMID:16602821
- S100a10: (TS19, RNA in situ) PMID:16602821; (TS22, RNA in situ) PMID:14681479
- Mdh2: (TS22, RNA in situ) PMID:14681479
- Fxn: (TS24, RNA in situ) PMID:9331900
- Cox6b1: (TS22, RNA in situ) PMID:14681479
- Ntn4: (TS19, RNA in situ) PMID:16602821
- Syngr3: (TS23, RNA in situ) PMID:21267068
- Bach1: (TS22, RNA in situ) PMID:14681479
- Slc16a14: (TS22, RNA in situ) PMID:14681479
- Plcb4: (TS22, RNA in situ) PMID:14681479
- Ecel1: (TS19, RNA in situ) PMID:16602821
- Gstm5: (TS22, RNA in situ) PMID:14681479
- Nampt: (TS22, RNA in situ) PMID:14681479
- Sdhc: (TS22, RNA in situ) PMID:14681479
- Lrp5: (TS22, RNA in situ) PMID:14681479
- Trim28: (TS19, RNA in situ) PMID:16602821
- Man2b1: (TS22, RNA in situ) PMID:14681479
- Hs3st1: (TS22, RNA in situ) PMID:14681479
- Foxd2: (TS22, RNA in situ) PMID:14681479; (TS19, RNA in situ) PMID:9510020; 1 more
- Tgif1: (TS19, RNA in situ) PMID:29391420; (TS17, RNA in situ) PMID:29391420; 1 more
- Chrna4: (TS22, RNA in situ) PMID:14681479
- Adhfe1: (TS22, RNA in situ) PMID:14681479
- Otx2: (TS15, knock-in reporter) PMID:15201224; (TS15, knock-in reporter) PMID:15201223; 28 more
- Dhx58: (TS19, RNA in situ) PMID:16602821
- Fzd1 (frizzled class receptor 1): (TS17, RNA in situ) PMID:17582687; (TS15, RNA in situ) PMID:17582687; 2 more
- Oasl2: (TS19, RNA in situ) PMID:16602821
- Usp33 (ubiquitin specific peptidase 33): (TS28, western) PMID:27528230
- Prps1: (TS19, RNA in situ) PMID:16602821
- Fgf18 (fibroblast growth factor 18): (TS22, RNA in situ) PMID:14681479; (TS22, RNA in situ) PMID:16123981; 1 more
- Klk1b4: (TS19, RNA in situ) PMID:16602821
- Aqp4: (TS27, RNA in situ) PMID:36769371
- Exosc6: (TS19, RNA in situ) PMID:16602821
- Mir452: (TS23, RNA in situ) PMID:21267068
- Angpt2: (TS19, RNA in situ) PMID:16602821
- Lypd6: (TS19, RNA in situ) PMID:16602821
- Fezf2: (TS17, RNA in situ) PMID:15188439; (TS23, RNA in situ) PMID:15188439; 2 more
- Slc43a3: (TS19, RNA in situ) PMID:16602821
- Ndrg4: (TS19, RNA in situ) PMID:16602821; (TS16, RNA in situ) PMID:15618518; 1 more
- Cdh15: (TS19, RNA in situ) PMID:16602821
- Ctsl: (TS19, RNA in situ) PMID:16602821
- Bmpr1b (bone morphogenetic protein receptor, type 1B): (TS20, RNA in situ) PMID:7750489; (TS19, RNA in situ) PMID:16602821
- Hipk2: (TS22, RNA in situ) PMID:14681479
- Trmt9b: (TS19, RNA in situ) PMID:16602821
- Nudt9: (TS19, RNA in situ) PMID:16602821
- Calm2: (TS22, RNA in situ) PMID:14681479
- Cnot10: (TS28, western) PMID:21741365
- Birc5: (TS22, RNA in situ) PMID:14681479
- Chd2: (TS22, RNA in situ) PMID:14681479
- Myf5: (TS20, knock-in reporter) PMID:10603349; (TS22, knock-in reporter) PMID:10603349; 1 more
- Smad2: (TS23, RNA in situ) PMID:9566949
- Tmem176b: (TS22, RNA in situ) PMID:14681479
- Tfap2b: (TS17, RNA in situ) PMID:15618518; (TS16, RNA in situ) PMID:15618518; 1 more
- Dmbx1: (TS17, RNA in situ) PMID:12086465; (TS17, RNA in situ) PMID:12055180; 9 more
- Gas5: (TS22, RNA in situ) PMID:14681479
- Slc38a10: (TS22, RNA in situ) PMID:14681479
- Lhx5: (TS19, RNA in situ) PMID:16602821; (TS19, RNA in situ) PMID:23307637; 10 more
- Mecom: (TS22, RNA in situ) PMID:14681479
- Ckmt1: (TS22, RNA in situ) PMID:14681479; (TS19, RNA in situ) PMID:16602821
- Numbl: (TS19, RNA in situ) PMID:16602821
- Epb41l3: (TS19, RNA in situ) PMID:16602821
- Tlr2: (TS19, RNA in situ) PMID:16602821
- Wnt7a: (TS19, RNA in situ) PMID:18364260; (TS19, RNA in situ) PMID:16602821; 4 more
- Fam171b: (TS19, RNA in situ) PMID:16602821
- Zfp647: (TS23, RNA in situ) PMID:21267068
- Slc6a1: (TS22, RNA in situ) PMID:14681479
- Pnck: (TS22, RNA in situ) PMID:14681479
- Sorcs3: (TS22, RNA in situ) PMID:24715575
- Ube4b (ubiquitination factor E4B): (TS22, RNA in situ) PMID:14681479
- Tceanc2: (TS19, RNA in situ) PMID:16602821
- Plekhb1: (TS19, RNA in situ) PMID:16602821
- Dguok: (TS19, RNA in situ) PMID:16602821
- Intu: (TS19, RNA in situ) PMID:16602821
- Asah1: (TS22, RNA in situ) PMID:14681479; (TS19, RNA in situ) PMID:16602821
- Nr0b1: (TS22, immunohistochemistry) PMID:16384867; (TS22, RNA in situ) PMID:9121493; 1 more
- Tmsb4x: (TS20, RNA in situ) PMID:7739809; (TS15, RNA in situ) PMID:7739809
- Hmgb2: (TS15, RNA in situ) PMID:20059953; (TS19, RNA in situ) PMID:20059953; 1 more
- Med14: (TS22, RNA in situ) PMID:14681479
- Btg2: (TS16, immunohistochemistry) PMID:10200315; (TS16, RNA in situ) PMID:10200315; 1 more
- Itgb5 (integrin beta 5): (TS22, RNA in situ) PMID:8821033
- Son: (TS22, RNA in situ) PMID:14681479
- Nhlh2: (TS20, RNA in situ) PMID:21192082; (TS17, RNA in situ) PMID:15618518
- Ly6k: (TS19, RNA in situ) PMID:16602821
- Rnf128: (TS22, RNA in situ) PMID:14681479
- AI593442: (TS22, RNA in situ) PMID:14681479
- Camkv: (TS23, RNA in situ) PMID:21267068
- Cyp4f14: (TS22, RNA in situ) PMID:14681479
- Cacna1g: (TS19, RNA in situ) PMID:16602821
- Col9a2: (TS19, RNA in situ) PMID:16602821
- Erg: (TS22, RNA in situ) PMID:14681479
- Rbpms2: (TS19, RNA in situ) PMID:20436479; (TS20, RNA in situ) PMID:20436479
- Lrrc3: (TS22, RNA in situ) PMID:14681479
- Mybbp1a: (TS22, RNA in situ) PMID:14681479
- Fzd10: (TS19, RNA in situ) PMID:18364260; (TS15, RNA in situ) PMID:17582687; 3 more
- Adcy3: (TS22, RNA in situ) PMID:14681479
- Ctnna2: (TS22, RNA in situ) PMID:14681479; (TS23, immunohistochemistry) PMID:16691566; 2 more
- Tm7sf3: (TS22, RNA in situ) PMID:14681479
- Sfrp1: (TS25, RNA in situ) PMID:11335128; (TS22, RNA in situ) PMID:14681479; 2 more
- Sin3a (SIN3 transcription regulator family member A): (TS19, RNA in situ) PMID:16602821
- Slc67a1: (TS23, RNA in situ) PMID:21267068; (TS22, RNA in situ) PMID:14681479
- Ntrk3: (TS21, RNA in situ) PMID:8223273; (TS22, RNA in situ) PMID:14681479; 2 more
- Gabra6 (gamma-aminobutyric acid type A receptor subunit alpha 6): (TS19, RNA in situ) PMID:16602821
- Mupc: (TS22, RNA in situ) PMID:14681479
- Hibadh: (TS19, RNA in situ) PMID:16602821
- Arhgef2: (TS18, RNA in situ) PMID:28453519
- Hes1: (TS17, RNA in situ) PMID:16766699; (TS17, RNA in situ) PMID:17367776; 5 more
- Gabrg2: (TS19, RNA in situ) PMID:16602821; (TS23, RNA in situ) PMID:21267068
- Ndufa13 (NADH:ubiquinone oxidoreductase subunit A13): (TS22, RNA in situ) PMID:14681479; (TS19, RNA in situ) PMID:16602821
- Ccl7: (TS19, RNA in situ) PMID:16602821
- Porcn (porcupine O-acyltransferase): (TS23, RNA in situ) PMID:21267068
- Gpx1: (TS22, RNA in situ) PMID:14681479; (TS17, RNA in situ) PMID:15789223
- Ca8: (TS22, RNA in situ) PMID:14681479
- Dmrta2: (TS26, RNA in situ) PMID:41630050; (TS19, RNA in situ) PMID:22923088
- Dars1: (TS22, RNA in situ) PMID:14681479
- Numb: (TS19, RNA in situ) PMID:16602821
- Lrrk2 (leucine-rich repeat kinase 2): (TS28, RT-PCR) PMID:23675505; (TS28, western) PMID:23675505
- Id4: (TS19, RNA in situ) PMID:8989524; (TS19, RNA in situ) PMID:20436479; 4 more
- Grtp1: (TS19, RNA in situ) PMID:16602821
- Chst2: (TS20, RNA in situ) PMID:21192082; (TS22, RNA in situ) PMID:14681479
- Hars1: (TS22, RNA in situ) PMID:14681479
- Foxo1: (TS19, RNA in situ) PMID:16602821
- Clasp2: (TS23, RNA in situ) PMID:21267068
- Rbfox1 (RNA binding protein, fox-1 homolog (C. elegans) 1): (TS23, RNA in situ) PMID:21346316; (TS19, RNA in situ) PMID:21346316; 3 more
- Elovl6: (TS22, RNA in situ) PMID:14681479
- Gabrr2: (TS19, RNA in situ) PMID:16602821
- Ccrl2: (TS19, RNA in situ) PMID:16602821
- Pcdh19: (TS20, RNA in situ) PMID:16682261
- Dlk1: (TS22, RNA in situ) PMID:14681479
- Sema3b: (TS19, RNA in situ) PMID:16602821
- Eno2: (TS19, RNA in situ) PMID:16602821; (TS22, RNA in situ) PMID:14681479
- Phf3: (TS19, RNA in situ) PMID:16602821
- Lmo1 (LIM domain only 1): (TS28, northern) PMID:2052354; (TS26, RNA in situ) PMID:2052354; 5 more
- Cdk11b: (TS22, RNA in situ) PMID:14681479
- Pf4: (TS19, RNA in situ) PMID:16602821
- Dab2: (TS19, RNA in situ) PMID:16602821
- Atg16l1: (TS19, RNA in situ) PMID:16602821
- Opalin: (TS28, immunohistochemistry) PMID:18490449
- Dlx5: (TS17, RNA in situ) PMID:7907794; (TS17, RNA in situ) PMID:8702182; 13 more
- Lmo7: (TS19, RNA in situ) PMID:19035355; (TS17, RNA in situ) PMID:19035355
- Supt16: (TS22, RNA in situ) PMID:14681479; (TS17, RNA in situ) PMID:20059953
- Ttc3: (TS22, RNA in situ) PMID:14681479
- Prim1: (TS22, RNA in situ) PMID:14681479
- Epcam: (TS22, RNA in situ) PMID:14681479; (TS19, RNA in situ) PMID:16602821
- Clstn1: (TS19, RNA in situ) PMID:16602821
- Ipo8: (TS19, RNA in situ) PMID:16602821
- Dusp11: (TS19, RNA in situ) PMID:16602821
- Alms1: (TS19, RNA in situ) PMID:16602821
- Aldoa: (TS22, RNA in situ) PMID:14681479
- Entpd3: (TS22, RNA in situ) PMID:14681479
- Alg2 (ALG2 alpha-1,3/1,6-mannosyltransferase): (TS22, RNA in situ) PMID:14681479
- Slc4a3: (TS22, RNA in situ) PMID:14681479
- Auts2: (TS22, RNA in situ) PMID:14681479
- Cdc45: (TS19, RNA in situ) PMID:16602821
- Aatf: (TS22, RNA in situ) PMID:14681479; (TS19, RNA in situ) PMID:16602821
- Pold3: (TS22, RNA in situ) PMID:14681479; (TS19, RNA in situ) PMID:16602821
- Erbb4: (TS15, RNA in situ) PMID:12086465; (TS20, RNA in situ) PMID:9342050; 2 more
- Icam2: (TS19, RNA in situ) PMID:16602821
- Stil: (TS22, RNA in situ) PMID:14681479
- Hdac10: (TS19, RNA in situ) PMID:16602821
- Smim11: (TS22, RNA in situ) PMID:14681479
- Daam1: (TS15, RNA in situ) PMID:25540130; (TS15, RNA in situ) PMID:15533824; 1 more
- P4hb: (TS22, RNA in situ) PMID:14681479
- Foxd3 (forkhead box D3): (TS19, RNA in situ) PMID:16602821
- Abcf2: (TS22, RNA in situ) PMID:14681479
- Adrb3: (TS19, RNA in situ) PMID:16602821
- Ndufs4: (TS22, RNA in situ) PMID:14681479
- Snrpn: (TS23, RNA in situ) PMID:21267068
- Nf2: (TS22, RNA in situ) PMID:14681479
- Crh: (TS28, RNA in situ) PMID:8543156; (TS19, RNA in situ) PMID:16602821
- Casp8: (TS19, RNA in situ) PMID:16602821
- Mab21l2: (TS20, RNA in situ) PMID:23307637
- Btf3l4: (TS22, RNA in situ) PMID:14681479
- Nmnat2: (TS22, RNA in situ) PMID:14681479; (TS23, RNA in situ) PMID:21267068
- Rps27 (ribosomal protein S27): (TS19, RNA in situ) PMID:16602821
- Hmox1 (heme oxygenase 1): (TS22, RNA in situ) PMID:14681479
- Trpv1: (TS19, RNA in situ) PMID:16602821
- Mrpl15: (TS19, RNA in situ) PMID:16602821
- Aldoc: (TS22, RNA in situ) PMID:14681479
- Prkar1b: (TS19, RNA in situ) PMID:16602821; (TS22, RNA in situ) PMID:14681479
- Magel2: (TS17, RNA in situ) PMID:27436578; (TS17, RNA in situ) PMID:10915770
- Sgpl1: (TS20, immunohistochemistry) PMID:23041657; (TS22, RNA in situ) PMID:14681479
- Grik1: (TS22, RNA in situ) PMID:14681479
- St6galnac5: (TS22, RNA in situ) PMID:14681479
- Tkt: (TS22, RNA in situ) PMID:14681479
- Npy: (TS23, RNA in situ) PMID:21267068
- Gpi1: (TS22, RNA in situ) PMID:14681479
- Plagl2: (TS17, RNA in situ) PMID:16193498; (TS15, RNA in situ) PMID:16193498
- Entpd6: (TS22, RNA in situ) PMID:14681479
- Pts: (TS19, RNA in situ) PMID:16602821
- Gemin2: (TS19, RNA in situ) PMID:16602821
- Tmem67: (TS21, immunohistochemistry) PMID:22121117
- Pitpnm2: (TS19, RNA in situ) PMID:16602821
- Slc25a22: (TS22, RNA in situ) PMID:14681479
- Tenm3: (TS20, RNA in situ) PMID:12915301; (TS15, RNA in situ) PMID:12915301; 2 more
- Kcnab3: (TS19, RNA in situ) PMID:16602821
- Cnot3: (TS28, western) PMID:21741365
- Cnot8: (TS28, western) PMID:21741365
- Pabir2: (TS19, RNA in situ) PMID:16602821
- Serpinh1: (TS19, RNA in situ) PMID:16602821
- Gusb: (TS22, RNA in situ) PMID:14681479
- Tacr1: (TS22, RNA in situ) PMID:14681479
- Gjd2: (TS21, RNA in situ) PMID:11117498
- Acss1: (TS22, RNA in situ) PMID:14681479
- Nt5m: (TS22, RNA in situ) PMID:14681479
- Clcn2: (TS19, RNA in situ) PMID:16602821
- Gprin1: (TS21, RNA in situ) PMID:18729205; (TS20, RNA in situ) PMID:18729205; 1 more
- Foxn1: (TS19, RNA in situ) PMID:16602821
- Atp1a2: (TS22, RNA in situ) PMID:14681479; (TS19, RNA in situ) PMID:16602821
- Astn1: (TS19, RNA in situ) PMID:16602821
- Kcnh5: (TS19, RNA in situ) PMID:16602821
- Naa20: (TS19, immunohistochemistry) PMID:22101279
- Casp6: (TS19, RNA in situ) PMID:16602821
- Ptpn5: (TS19, RNA in situ) PMID:16602821
- Pofut3: (TS19, RNA in situ) PMID:16602821
- Resp18: (TS19, RNA in situ) PMID:16602821
- Slc1a5 (solute carrier family 1 (neutral amino acid transporter), member 5): (TS22, RNA in situ) PMID:14681479
- Igf2: (TS22, RNA in situ) PMID:14681479
- Actg1: (TS19, RNA in situ) PMID:16602821
- Hecw1 (HECT, C2 and WW domain containing E3 ubiquitin protein ligase 1): (TS22, RNA in situ) PMID:14681479
- Noct: (TS19, RNA in situ) PMID:16602821
- Pank3: (TS22, RNA in situ) PMID:14681479
- Kirrel1: (TS20, RNA in situ) PMID:16874800
- Or2y7: (TS19, RNA in situ) PMID:16602821
- Nr4a2: (TS20, immunohistochemistry) PMID:18282814; (TS20, RNA in situ) PMID:22923088; 3 more
- Serf1: (TS19, RNA in situ) PMID:16602821
- Macroh2a1: (TS19, RNA in situ) PMID:16602821; (TS22, RNA in situ) PMID:14681479
- Arfgef3: (TS19, RNA in situ) PMID:16602821
- Hmgb1: (TS15, RNA in situ) PMID:8180479
- Ntng2: (TS17, RNA in situ) PMID:11804778
- Elf3: (TS19, RNA in situ) PMID:16602821
- Kirrel2: (TS20, immunohistochemistry) PMID:15927725; (TS23, RNA in situ) PMID:21267068; 2 more
- Acad9: (TS22, RNA in situ) PMID:14681479
- Srgap2: (TS19, RNA in situ) PMID:16602821
- Bahcc1: (TS19, RNA in situ) PMID:16602821
- Gnao1: (TS22, RNA in situ) PMID:14681479
- Dgat2: (TS22, RNA in situ) PMID:14681479
- Pkd1: (TS19, RNA in situ) PMID:16602821
- Plk1: (TS22, RNA in situ) PMID:14681479
- Drd2: (TS22, RNA in situ) PMID:14681479
- Trib3: (TS19, RNA in situ) PMID:16602821
- Gpr50: (TS23, RT-PCR) PMID:22860215; (TS28, immunohistochemistry) PMID:22860215
- Slc23a2 (solute carrier family 23 (nucleobase transporters), member 2): (TS19, RNA in situ) PMID:16602821
- Comt: (TS22, RNA in situ) PMID:14681479; (TS19, RNA in situ) PMID:16602821
- Wfs1: (TS27, RNA in situ) PMID:24694561; (TS26, RNA in situ) PMID:24694561; 1 more
- Rrm1: (TS22, RNA in situ) PMID:14681479
- Camkk2: (TS23, RNA in situ) PMID:21267068
- Dkk4: (TS22, RNA in situ) PMID:14681479
- Oprk1: (TS21, RNA in situ) PMID:9502813; (TS20, RNA in situ) PMID:9502813
- Map2k4: (TS22, RNA in situ) PMID:14681479
- Rcan2: (TS19, RNA in situ) PMID:16602821
- Ptma: (TS17, RNA in situ) PMID:8866647; (TS22, RNA in situ) PMID:8866647; 2 more
- Snap91: (TS19, RNA in situ) PMID:16602821
- Tgif2: (TS22, RNA in situ) PMID:14681479; (TS18, RNA in situ) PMID:15618518
- Ptprs: (TS19, RNA in situ) PMID:16602821; (TS22, RNA in situ) PMID:9784606
- Mapk8ip2: (TS22, RNA in situ) PMID:14681479
- Nefm: (TS19, immunohistochemistry) PMID:35727300; (TS23, immunohistochemistry) PMID:16691566
- Prune1: (TS19, RNA in situ) PMID:16602821; (TS17, RNA in situ) PMID:17033939
- Slc32a1 (solute carrier family 32 (GABA vesicular transporter), member 1): (TS22, RNA in situ) PMID:14681479; (TS23, RNA in situ) PMID:21267068; 1 more
- Polr3h: (TS22, RNA in situ) PMID:14681479
- Rbck1: (TS19, RNA in situ) PMID:16602821
- Unc5b: (TS20, RNA in situ) PMID:31351040
- Aff3: (TS19, RNA in situ) PMID:24763282; (TS19, RNA in situ) PMID:16602821; 1 more
- Pcdh17 (protocadherin 17): (TS22, RNA in situ) PMID:14681479
- Csnk1d: (TS19, RNA in situ) PMID:16602821
- Kif5c: (TS23, RNA in situ) PMID:21267068
- Rubcn: (TS19, RNA in situ) PMID:16602821
- Shh: (TS22, RNA in situ) PMID:14681479; (TS18, RNA in situ) PMID:28807898; 57 more
- Six6: (TS19, RNA in situ) PMID:10473118; (TS19, RNA in situ) PMID:17367776; 9 more
- Rgs7: (TS23, RNA in situ) PMID:21267068
- Gins1: (TS22, RNA in situ) PMID:14681479
- Pdxdc1: (TS19, RNA in situ) PMID:16602821
- Mrps22: (TS19, RNA in situ) PMID:16602821
- Trp53bp2: (TS22, RNA in situ) PMID:14681479
- St18: (TS17, RNA in situ) PMID:24214099
- Dusp1: (TS22, RNA in situ) PMID:14681479; (TS19, RNA in situ) PMID:16602821
- Kctd11: (TS15, RNA in situ) PMID:12186855
- Col6a1 (collagen, type VI, alpha 1): (TS22, RNA in situ) PMID:14681479
- Pyroxd1 (pyridine nucleotide-disulphide oxidoreductase domain 1): (TS19, RNA in situ) PMID:16602821
- Sostdc1: (TS19, RNA in situ) PMID:16602821
- Nkx6-1: (TS15, RNA in situ) PMID:9533954; (TS23, RNA in situ) PMID:20549744; 3 more
- Scg3: (TS23, RNA in situ) PMID:21267068
- Samd3: (TS22, RNA in situ) PMID:14681479
- Ppp4r3b: (TS19, RNA in situ) PMID:16602821
- Itga3: (TS19, RNA in situ) PMID:16602821; (TS22, RNA in situ) PMID:14681479
- Tmod3: (TS22, RNA in situ) PMID:14681479
- Mga: (TS20, knock-in reporter) PMID:29066359
- Plce1: (TS20, RNA in situ) PMID:12752375; (TS22, RNA in situ) PMID:14681479
- Cmtm5: (TS19, RNA in situ) PMID:16602821
- Dlg4: (TS19, RNA in situ) PMID:16602821
- Id1: (TS20, RNA in situ) PMID:7637581; (TS20, RNA in situ) PMID:8989524; 5 more
- Klc1: (TS19, RNA in situ) PMID:16602821
- Hspa4l: (TS23, RNA in situ) PMID:21267068
- Arf3: (TS22, RNA in situ) PMID:14681479
- Acp1: (TS19, RNA in situ) PMID:16602821
- Lypla2: (TS22, RNA in situ) PMID:14681479
- Gata3: (TS22, RNA in situ) PMID:7956841; (TS22, RNA in situ) PMID:14681479; 1 more
- Mgat5: (TS22, RNA in situ) PMID:14681479
- Pomt1: (TS20, RNA in situ) PMID:17456771
- Set (SET nuclear proto-oncogene): (TS26, RNA in situ) PMID:10847589
- Tnfrsf19: (TS20, RNA in situ) PMID:12972005
- Dusp12: (TS19, RNA in situ) PMID:16602821
- Ackr2: (TS19, RNA in situ) PMID:16602821
- Spry2: (TS20, RNA in situ) PMID:11731251
- Chrnb2: (TS19, RNA in situ) PMID:16602821; (TS22, RNA in situ) PMID:14681479
- Cyp19a1: (TS19, RNA in situ) PMID:16602821
- Pygb: (TS19, RNA in situ) PMID:16602821
- AB041806 (hypothetical protein, MNCb-2457): (TS19, RNA in situ) PMID:16602821
- Fam131a: (TS19, RNA in situ) PMID:16602821
- Zfp2: (TS20, RNA in situ) PMID:3409867; (TS23, RNA in situ) PMID:21267068; 1 more
- Hadha: (TS22, RNA in situ) PMID:14681479
- Nr2f2: (TS26, RNA in situ) PMID:8183930; (TS17, RNA in situ) PMID:8183930; 6 more
- Slitrk2: (TS19, RNA in situ) PMID:16602821; (TS25, RNA in situ) PMID:14550773
- Tbx19 (T-box 19): (TS19, RNA in situ) PMID:11447259; (TS22, RNA in situ) PMID:11447259; 3 more
- Acss2: (TS22, RNA in situ) PMID:14681479
- Eda: (TS16, RNA in situ) PMID:12972005; (TS20, RNA in situ) PMID:12972005
- Mir129-1: (TS23, RNA in situ) PMID:21267068
- Ndufs2: (TS22, RNA in situ) PMID:14681479
- Insm1 (insulinoma-associated 1): (TS22, RNA in situ) PMID:14681479; (TS20, RNA in situ) PMID:18205207
- Dnmt3a: (TS19, RNA in situ) PMID:16602821
- Foxd1: (TS16, RNA in situ) PMID:29679559; (TS20, RNA in situ) PMID:20436479; 10 more
- Pcdh7: (TS27, RNA in situ) PMID:15905963
- Nr2f6: (TS19, RNA in situ) PMID:16602821
- Foxp4: (TS19, RNA in situ) PMID:16602821; (TS19, RNA in situ) PMID:20059953
- Gng7: (TS19, RNA in situ) PMID:16602821
- Fjx1: (TS20, RNA in situ) PMID:16145673
- Pou2f2: (TS20, RNA in situ) PMID:1550677; (TS17, RNA in situ) PMID:15618518
- Tnrc6a: (TS22, RNA in situ) PMID:14681479
- Klf16: (TS24, RNA in situ) PMID:11744383
- Lrfn3: (TS28, RNA in situ) PMID:16828986; (TS25, RNA in situ) PMID:16828986; 1 more

Structure: diencephalon
Identifier: EMAPA:16896
Parent terms: part of future forebrain; part of forebrain
Child terms with annotated genes: future neurohypophysis (41); diencephalon gland (46); 3rd ventricle (114); diencephalon floor plate (68); diencephalon lamina terminalis (31); diencephalon lateral wall (1179); diencephalon roof plate (158); epithalamus (328); hypothalamus (4120); thalamus (3846); diencephalon meninges (141); diencephalon internal capsule (3); anterior commissure (42); diencephalon marginal layer (29); diencephalon ventricular layer (788); diencephalon mantle layer (731); optic tract (23); prethalamus (169); pituitary gland (2622); zona limitans intrathalamica (36); prosomere (54); diencephalon subventricular zone (9); diencephalon vascular element (4)
